Gene list: GOMF_MONOATOMIC_ANION_TRANSMEMBRANE_TRANSPORTER_ACTIVITY
Species: Mus musculus
Database: MSigDB 2026.2.Mm, GO molecular function
Description: monoatomic anion transmembrane transporter activity
Exact source: GO:0008509

Members (154):
Ano1, Ano10, Ano2, Ano4, Ano5, Ano6, Ano7, Ano8, Ano9, Apol10a, Apol10b, Apol11a, Apol11b, Apol7a, Apol7b, Apol7c, Apol7e, Apol8, Apol9a, Apol9b, Aqp6, Best1, Best2, Best3, Bsnd,
Cftr, Chgb, Chrm5, Clca1, Clca2, Clca3a1, Clca3a2, Clca3b, Clca4a, Clca4b, Clcc1, Clcn1, Clcn2, Clcn3, Clcn4, Clcn5, Clcn6, Clcn7, Clcnka, Clcnkb, Clic1, Clic3, Clic4, Clic5, Clic6,
Gabra1, Gabra2, Gabra3, Gabra5, Gabra6, Gabrb1, Gabrb2, Gabrb3, Gabrd, Gabre, Gabrg2, Gabrg3, Gabrp, Gabrq, Gabrr1, Gabrr2, Gabrr3, Glra1, Glra2, Glra3, Glra4, Glrb, Gpr89, Lrrc8a, Lrrc8b,
Lrrc8c, Lrrc8d, Lrrc8e, Mcoln1, Mcoln3, Mfsd8, Nmur2, Oca2, P2rx5, Pacc1, Panx1, Slc12a1, Slc12a2, Slc12a3, Slc12a4, Slc12a5, Slc12a6, Slc12a7, Slc12a8, Slc12a9, Slc13a1, Slc17a3, Slc17a6, Slc17a7, Slc17a8,
Slc18a1, Slc18a2, Slc19a1, Slc1a1, Slc1a2, Slc1a4, Slc1a6, Slc1a7, Slc22a1, Slc22a3, Slc25a14, Slc25a27, Slc26a1, Slc26a10, Slc26a11, Slc26a2, Slc26a3, Slc26a4, Slc26a5, Slc26a6, Slc26a7, Slc26a8, Slc26a9, Slc39a14, Slc4a1,
Slc4a10, Slc4a2, Slc4a3, Slc4a4, Slc4a5, Slc4a7, Slc4a8, Slc4a9, Slc5a5, Slc5a6, Slc6a1, Slc6a11, Slc6a12, Slc6a13, Slc6a18, Slc6a2, Slc6a3, Slc6a4, Slc6a6, Slc6a8, Tmc4, Tmem87a, Ttyh1, Ttyh2, Ttyh3,
Ucp2, Vdac1, Vdac2, Vdac3
